Organism: Homo sapiens
Source: Enrichr library PFOCR Pathways 2023
Set type: genes read from a pathway figure of a published paper
Resource: https://pfocr.wikipathways.org/

Genes (18):
- BMP1 (bone morphogenetic protein 1)
- BMP4 (bone morphogenetic protein 4)
- FST (follistatin)
- LOX (lysyl oxidase)
- LOXL2 (lysyl oxidase like 2)
- LOXL3 (lysyl oxidase like 3)
- LOXL4 (lysyl oxidase like 4)
- LTBP1 (latent transforming growth factor beta binding protein 1)
- SMAD1 (SMAD family member 1)
- SMAD2 (SMAD family member 2)
- SMAD3 (SMAD family member 3)
- SMAD4 (SMAD family member 4)
- SMAD5 (SMAD family member 5)
- SMAD6 (SMAD family member 6)
- SMAD7 (SMAD family member 7)
- TGFB2 (transforming growth factor beta 2)
- TGM2 (transglutaminase 2)
- THBS1 (thrombospondin 1)

Gene set: PMC3991963 F1
Study: PMC3991963
